Organism: Homo sapiens
Source: MSigDB 2026.2.Hs, Human Phenotype Ontology

Members (106):
AARS1 ACOX1 ALDH18A1 ARHGAP19 ARL6IP1 ATP6AP2 ATXN3 BAG3 BIN1 BORCS8 CADM3 CCDC47 COASY COG8 COX18 CTSA DES DNAJC3 DNM2 DST DYSF ERLIN1 FAM111B FBLN5 FDXR
FXN GAN GBE1 GJB1 GLE1 GNB4 GNE HARS1 HINT1 HSPB1 HSPB3 HSPB8 IGHMBP2 ITPR1 ITPR3 JAG1 JPH1 KIF1A KLC2 KLHL9 LIFR MAG MCM3AP MFN2 MMADHC
MORC2 MPV17 MRE11 MTMR14 MYF6 MYH14 NDC1 NEFL OPA1 OPA3 ORAI1 PDK3 PEX10 PEX11B PGM3 PLEKHG4 PMP2 PMP22 PNPT1 POLG POLG2 PRPS1 PSMC1 RAB3A RAB7A
RAI1 REEP1 RFC1 RNASEH1 RRM2B RTN2 RYR1 SACS SBF2 SCN10A SCN11A SCN9A SCO2 SIGMAR1 SLC25A4 SLC5A6 SLC9A1 SMN1 SMN2 SPG11 SPTAN1 SQSTM1 STIM1 TCAP TOR1A
TWNK TYMP VCP VPS13A WARS1 XK

Gene set: HP_AREFLEXIA_OF_LOWER_LIMBS
Areflexia of lower limbs. Inability to elicit tendon reflexes in the lower limbs. [https://orcid.org/0000-0002-0736-9199]
Exact source: HP:0002522
